Organism: Homo sapiens
Source: Harmonizome dataset Pathway Commons Protein-Protein Interactions
Set type: interacting protein
Association: protein-protein associations from low-throughput or high-throughput protein-protein interaction data
Measurement: association by data aggregation

Genes (8):
- CBFA2T2 (CBFA2/RUNX1 partner transcriptional co-repressor 2)
- COL11A1 (collagen type XI alpha 1 chain)
- RAC3 (Rac family small GTPase 3)
- SKP1 (S-phase kinase associated protein 1)
- STRADA (STE20 related adaptor alpha)
- TRIM27 (tripartite motif containing 27)
- TRIM29 (tripartite motif containing 29)
- WDR44 (WD repeat domain 44)

Gene set: FBXL19
F-box and leucine-rich repeat protein 19. This gene encodes a member of the Skp1-Cullin-F-box family of E3 ubiquitin ligases. The encoded protein is reported to bind to the transmembrane receptor interleukin 1 receptor-like 1 and regulate its ubiquitination and degradation. This protein has been linked to the regulation of pulmonary inflammation and psoriasis. Alternative splicing results in multiple transcript variants. [provided by RefSeq, Aug 2013] (NCBI Entrez Gene Database, 54620)
Link: http://www.ncbi.nlm.nih.gov/gene/54620
